Organism: Homo sapiens
Source: GenCC gene-disease validity submissions

Genes (2):
- SLC41A1 (solute carrier family 41 member 1): limited (autosomal recessive, ClinGen) PMID:23661805
- ANKFY1 (ankyrin repeat and FYVE domain containing 1): limited (autosomal recessive, Ambry Genetics)

Disease: kidney disorder
Identifier: MONDO:0005240
